Cell type: Natural killer cell, Skin, Cutaneous Squamous Cell Carcinoma
Species: Homo sapiens
Database: CellMarker 2.0
Cell Ontology: CL:0000623
Papers: The CD200-CD200R Axis Promotes Squamous Cell Carcinoma Metastasis via Regulation of Cathepsin K. Cancer research 2021 (PMID 34183355)
Tissue: Skin
Condition: Cutaneous Squamous Cell Carcinoma

Marker genes (2):
- CD3E (CD3 epsilon subunit of T-cell receptor complex): experiment (PMID 34183355)
- Klrb1c: experiment (PMID 34183355)
